Disease: immunodeficiency 133
Species: Rattus norvegicus
Database: Alliance of Genome Resources disease annotations
Description: A primary immunodeficiency disease that is characterized immunodeficiency manifest as combined immunodeficiency (CID) or common variable immunodeficiency (CVID) and features of ectodermal dysplasia, notably dysmorphic conical incisors and sparse hair, and that has material basis in heterozygous mutation in the ITPR3 gene on chromosome 6p21.
Identifier: DOID:0061096
Synonyms: IMD133; Immunodeficiency 133 with autoimmunity and autoinflammation; immunodeficiency 133 with ectodermal dysplasia with or without peripheral neuropathy
Parent terms: is a autosomal dominant disease; is a primary immunodeficiency disease
Evidence codes: IEA electronic annotation

Associated genes (1):
- Itpr3 (inositol 1,4,5-trisphosphate receptor, type 3): implicated via orthology, IEA based on ITPR3 (Hsa)
